Organism: Caenorhabditis elegans
Source: Gene Ontology annotations
Aspect: cellular component
Evidence codes: IBA biological aspect of ancestor

Genes annotated directly (2):
- bli-3: part of, IBA
- duox-2: part of, IBA

GO term: NADPH oxidase complex
A enzyme complex of which the core is a heterodimer composed of a light (alpha) and heavy (beta) chain, and requires the cytosolic regulatory subunits at least NCF1/p47-phox, NCF2/p67-phox, NCF4/p40-phox and the small GTPase RAC1 or RAC2 for activity. Functions in superoxide generation by the NADPH-dependent reduction of O2.
Identifier: GO:0043020
Parent terms: is a plasma membrane protein complex; is a oxidoreductase complex
